Organism: Homo sapiens
Source: Probes & Drugs

Targets (33):
- ALDH1A1 (aldehyde dehydrogenase 1 family member A1): biochemical pActivity 4.42
- PDE3A (phosphodiesterase 3A): biochemical pActivity 5.47
- KMT2A (lysine methyltransferase 2A): biochemical pActivity 4.55
- HTT (huntingtin): biochemical pActivity 4.7
- ACE (angiotensin I converting enzyme): biochemical pActivity 6.04
- EGFR (epidermal growth factor receptor): cellular pActivity 5.72
- PAX8 (paired box 8): cellular pActivity 5.31
- HIF1A (hypoxia inducible factor 1 subunit alpha): biochemical pActivity 6.7
- HSP90AA1 (heat shock protein 90 alpha family class A member 1): biochemical pActivity 6.41
- MAPK3 (mitogen-activated protein kinase 3): biochemical pActivity 5.28
- LMNA (lamin A/C): biochemical pActivity 4.85
- ALOX15 (arachidonate 15-lipoxygenase): biochemical pActivity 4.5
- TGR: biochemical pActivity 4.2
- FYN (FYN proto-oncogene, Src family tyrosine kinase): cellular pActivity 5.8
- MAPK1 (mitogen-activated protein kinase 1): biochemical pActivity 5.46
- LCK (LCK proto-oncogene, Src family tyrosine kinase): cellular pActivity 5.61
- FFP: biochemical pActivity 4.3
- STAT6 (signal transducer and activator of transcription 6): biochemical pActivity 4.7
- PF3D7_1443900: biochemical pActivity 6.5
- COMT (catechol-O-methyltransferase): biochemical pActivity 5.25
- HPGD (15-hydroxyprostaglandin dehydrogenase): biochemical pActivity 4.45
- KDM4E (lysine demethylase 4E): biochemical pActivity 4.62
- RORC (RAR related orphan receptor C): biochemical pActivity 5.88
- MEN1 (menin 1): biochemical pActivity 4.55
- AMPC: biochemical pActivity 5.4
- ERBB2 (erb-b2 receptor tyrosine kinase 2): cellular pActivity 5.07
- ADORA3 (adenosine A3 receptor): cellular pActivity 6.16
- SLC6A2 (solute carrier family 6 member 2): biochemical pActivity 6.06
- TP53 (tumor protein p53): biochemical pActivity 4.85
- OPRM1 (opioid receptor mu 1): biochemical pActivity 5.05
- HSD17B10 (hydroxysteroid 17-beta dehydrogenase 10): biochemical pActivity 4.6
- BLANDM-1: biochemical pActivity 5.6
- MAPK14 (mitogen-activated protein kinase 14): biochemical pActivity 6.44

Compound: Diiodohydroxyquinoline
